Organism: Homo sapiens
Source: Enrichr library PFOCR Pathways 2023
Set type: genes read from a pathway figure of a published paper
Resource: https://pfocr.wikipathways.org/

Genes (14):
- CREBBP (CREB binding lysine acetyltransferase)
- NLK (nemo like kinase)
- FBXW11 (F-box and WD repeat domain containing 11)
- INVS (inversin)
- APC (APC regulator of Wnt signaling pathway)
- TCF7L2 (transcription factor 7 like 2)
- SMAD4 (SMAD family member 4)
- JUN (Jun proto-oncogene, AP-1 transcription factor subunit)
- BAMBI (BMP and activin membrane bound inhibitor)
- SOST (sclerostin)
- CER1 (cerberus 1, DAN family BMP antagonist)
- EP300 (EP300 lysine acetyltransferase)
- ROCK2 (Rho associated coiled-coil containing protein kinase 2)
- LEF1 (lymphoid enhancer binding factor 1)

Set: PMC6349186 F4
Study: PMC6349186
